sperm capacitation
Macaca mulatta, Gene Ontology annotations

A process required for sperm to reach fertilization competence. Sperm undergo an incompletely understood series of morphological and molecular maturational processes, termed capacitation, involving, among other processes, protein tyrosine phosphorylation and increased intracellular calcium.

Identifier: GO:0048240
Parent terms: is a developmental process involved in reproduction; is a cellular process involved in reproduction in multicellular organism; is a cell maturation; part of spermatid development
Child terms with annotated genes: positive regulation of flagellated sperm motility involved in capacitation (3)
Aspect: biological process
Evidence codes: IBA biological aspect of ancestor; IEA electronic annotation; ISS sequence or structural similarity

Genes annotated directly (4):
- CATSPERZ (catsper channel auxiliary subunit zeta): involved in, IBA; IEA
- CFTR (CF transmembrane conductance regulator): involved in, IEA; ISS
- EFCAB9 (EF-hand calcium binding domain 9): involved in, IBA; IEA
- ABHD2 (abhydrolase domain containing 2, acylglycerol lipase): involved in, IBA; IEA

Genes annotated directly: involved in, IEA (5):
CABYR, PCSK4, PRKACA, SLC26A3, ZMYND12

Genes annotated directly: involved in, IBA (11):
A0A5F8AN13, A0A5F8AV76, ROPN1L, CATSPERB, CATSPER4, CATSPERE, CATSPER3, SEMG2, ELSPBP1, ROPN1, ROPN1B

Further genes annotated to more specific terms (3):
- CCR6 (C-C motif chemokine receptor 6)
- DEFB1 (defensin beta 1)
- IQCF1 (IQ motif containing F1)
